Organism: Candida albicans SC5314
Source: Candida Genome Database phenotype annotations

Genes whose perturbation gives this phenotype (189):
- AHR1: null, homozygous diploid, classical genetics PMID:21299649
- ALS1: null, homozygous diploid, classical genetics, in vitro biofilm assay under urinary tract conditions PMID:36867691
- ALS2: repressible, heterozygous diploid, classical genetics, biofilm formation on a catheter in vitro PMID:15870470
- ALS3: null, haploid, classical genetics, defective in biofilm formation on an elastomer surface in vitro PMID:21436220; null, homozygous diploid, classical genetics PMID:20805332
- ALS5: dominant negative, heterozygous diploid, classical genetics, substitution peptide inhibited aggregation and biofilm activity when expressed in wild-type cells PMID:21408122
- ATG1: null, homozygous diploid, classical genetics, decreased cell density, noticeable cell shrinkage, and more yeast cells PMID:39722442
- ATG13: null, homozygous diploid, classical genetics, measured as XTT reduction assay at 24 h PMID:36476055
- ATG9: null, homozygous diploid, classical genetics, decreased cell density, noticeable cell shrinkage, and more yeast cells PMID:39722442
- ATP1: null, homozygous diploid, classical genetics PMID:28280492
- BAS1: null, homozygous diploid, classical genetics, at 5% CO2 but not at 0.03% CO2, biofilm growth assay: 48 h growth and then XTT quantification PMID:34385462
- BCR1: null, homozygous diploid, classical genetics, at both 0.03% and 5% CO2, biofilm growth assay: 48 h growth and then XTT quantification PMID:34385462; null, homozygous diploid, classical genetics, 37 degrees C in Spider medium, deficient in 10uM alpha pheromone stimulated biofilms PMID:23637598; null, homozygous diploid, classical genetics, 37 degrees C in Spider medium 24 h or 60 h with gentle shaki PMID:23637598; 5 more
- BGL2: null, homozygous diploid, classical genetics PMID:22876186
- BRG1 (GATA-type transcription factor BRG1): null, homozygous diploid, classical genetics, same result in clinical isolates P76067, P57055, P87, and P75010 PMID:39745385; null, homozygous diploid, classical genetics PMID:38091321; null, homozygous diploid, classical genetics, at 0.03% CO2 but not at 5% CO2, biofilm growth assay: 48 h growth and then XTT quantification PMID:34385462; 3 more
- BUD32: null, homozygous diploid, classical genetics, in both Spider medium and RPMI + 10% serum PMID:38949302
- CAALFM_C102850WA: overexpression, homozygous diploid, classical genetics PMID:38905306
- CAALFM_C208100WA: null, homozygous diploid, classical genetics, RPMI 1640 medium in microtiter plates, assayed by XTT reduct PMID:23620174
- CAALFM_C301260CA: null, homozygous diploid, classical genetics PMID:29726301
- CAALFM_C301800CA: overexpression, homozygous diploid, classical genetics PMID:38905306
- CAALFM_C304730CA: overexpression, homozygous diploid, classical genetics PMID:38905306
- CAALFM_C307460WA: overexpression, homozygous diploid, classical genetics PMID:38905306
- CAALFM_C400260WA: null, homozygous diploid, classical genetics, at 0.03% CO2 but not at 5% CO2, biofilm growth assay: 48 h growth and then XTT quantification PMID:34385462
- CAALFM_C503950WA: null, haploid, classical genetics PMID:26202015
- CAALFM_C703830CA: overexpression, homozygous diploid, classical genetics PMID:38905306
- CAALFM_CR02460WA: overexpression, homozygous diploid, classical genetics PMID:38905306
- CAS4: null, homozygous diploid, classical genetics PMID:22589718
- CAS5: null, homozygous diploid, classical genetics PMID:40142575
- CAT2: null, homozygous diploid, classical genetics PMID:18281597
- CBF1: overexpression, homozygous diploid, classical genetics PMID:38905306
- CBK1: null, homozygous diploid, classical genetics PMID:22589718; null, homozygous diploid, classical genetics, in both Spider medium and RPMI + 10% serum PMID:38949302
- CDC55: null, homozygous diploid, classical genetics PMID:31185286
- CEK1: null, homozygous diploid, classical genetics, white cells form a biofilm of reduced thickness in the presence of opaque cells of the opposite mati PMID:18162580
- CEK2: null, homozygous diploid, classical genetics, white cells form a biofilm of reduced thickness in the presence of opaque cells of the opposite mati PMID:18162580
- CEX1: null, homozygous diploid, classical genetics PMID:26472756
- CKB1: null, homozygous diploid, classical genetics, in both Spider medium and RPMI + 10% serum PMID:38949302
- CKB2: null, homozygous diploid, classical genetics, in both Spider medium and RPMI + 10% serum PMID:38949302
- CLA4: null, homozygous diploid, classical genetics, in both Spider medium and RPMI + 10% serum PMID:38949302
- CRZ1: null, homozygous diploid, classical genetics, at 0.03% CO2 but not at 5% CO2, biofilm growth assay: 48 h growth and then XTT quantification PMID:34385462
- CST5: null, homozygous diploid, classical genetics, white cells; repressed - without doxycycline PMID:21221248
- CTR1: null, homozygous diploid, classical genetics, reduction is exacerbated in mixed-species biofilms PMID:42359480
- CUP5: null, homozygous diploid, classical genetics, both as a single species and in combination with S. mutans PMID:40057552
- CYR1: reduction of function, homozygous diploid, classical genetics, biofilm growth assay: 48 h growth and then XTT quantifiication PMID:34385462; null, homozygous diploid, classical genetics, biofilm growth assay: 48 h growth and then XTT quantifiication PMID:34385462
- DAL81: null, homozygous diploid, classical genetics, at 0.03% CO2 but not at 5% CO2, biofilm growth assay: 48 h growth and then XTT quantification PMID:34385462
- DEF1: null, homozygous diploid, classical genetics, under Fg-urine simulated urinary tract conditions PMID:42475584
- DSE1: null, heterozygous diploid, classical genetics, mutants display a 30% reduction in biofilm formation PMID:21760783
- EAP1: null, homozygous diploid, classical genetics, both in vitro and in vivo assays PMID:17416898
- ECM33: null, homozygous diploid, classical genetics PMID:22665950
- EFG1: reduction of function, heterozygous diploid, classical genetics PMID:38091321; null, homozygous diploid, classical genetics, in vitro biofilm assay under urinary tract conditions PMID:36867691; null, homozygous diploid, classical genetics, at both 0.03% and 5% CO2, biofilm growth assay: 48 h growth and then XTT quantification PMID:34385462; 2 more
- ERG11: null, homozygous diploid, classical genetics, measured in liquid culture PMID:36835379
- ERG251: null, homozygous diploid, classical genetics, mutant forms biofilms of reduced depth and density and with reduced hyphal content, similar to null  PMID:38739655; null, homozygous diploid, classical genetics, mutants forms biofilms of reduced depth and density and with reduced hyphal content, both in vitro a PMID:38739655
- ERG6: null, homozygous diploid, classical genetics PMID:37098889
- FAS1: repressible, heterozygous diploid, large-scale survey, nearly absent biofilms under repressive conditions PMID:37369212
- FGR15: null, homozygous diploid, classical genetics, at 0.03% CO2 but not at 5% CO2, biofilm growth assay: 48 h growth and then XTT quantification PMID:34385462
- FKH2: null, homozygous diploid, classical genetics PMID:25617770
- FLO8: reduction of function, heterozygous diploid, classical genetics PMID:38091321; null, homozygous diploid, classical genetics PMID:38091321; null, homozygous diploid, classical genetics PMID:37098889
- FMP28: null, homozygous diploid, classical genetics PMID:40586563
- FRK1: null, homozygous diploid, classical genetics, in both Spider medium and RPMI + 10% serum PMID:38949302
- GAL7 (UDP-glucose:hexose-1-phosphate uridylyltransferase): overexpression, homozygous diploid, classical genetics PMID:38905306
- GCN2: null, homozygous diploid, classical genetics, in both Spider medium and RPMI + 10% serum PMID:38949302
- GCN4: null, homozygous diploid, classical genetics PMID:15075282
- GFA1: repressible, heterozygous diploid, classical genetics, after 24 h of repression by 25 ug/ml doxycycline PMID:41717330
- GIN4: null, homozygous diploid, classical genetics, in both Spider medium and RPMI + 10% serum PMID:38949302
- GRF10: null, homozygous diploid, classical genetics PMID:26472755
- GUP1: null, homozygous diploid, classical genetics PMID:20843317
- GWT1: reduction of function, homozygous diploid, classical genetics, inhibition by E1210 anti fungal drug PMID:22143530
- HAP2: null, homozygous diploid, classical genetics PMID:40819981; null, homozygous diploid, classical genetics, at 0.03% CO2 but not at 5% CO2, biofilm growth assay: 48 h growth and then XTT quantification PMID:34385462
- HAP43: null, homozygous diploid, classical genetics, at 0.03% CO2 but not at 5% CO2, biofilm growth assay: 48 h growth and then XTT quantification PMID:34385462
- HAP5: null, homozygous diploid, classical genetics PMID:40819981
- HGC1: null, homozygous diploid, classical genetics PMID:36779720; null, homozygous diploid, classical genetics, 37 degrees C in Spider medium PMID:23637598
- HNV1: null, homozygous diploid, classical genetics, reduced to 12.1 % of wild-type levels PMID:40484102
- HOG1: null, homozygous diploid, classical genetics, in an in vivo rat vascular catheter model PMID:38949302
- HSP104: null, homozygous diploid, classical genetics PMID:22635920
- HWP1: null, homozygous diploid, classical genetics PMID:24260489; null, homozygous diploid, classical genetics, on a venous catheter in rat, severe defect PMID:17030992; null, homozygous diploid, classical genetics PMID:19837954
- HWP2: null, homozygous diploid, classical genetics, polystyrene plastic microtiter plates PMID:20869222; null, homozygous diploid, classical genetics PMID:19837954; null, heterozygous diploid, classical genetics, polystyrene plastic microtiter plates, heterozygous HWP2/hwp2 displays an intermediate phenotype between the nulll and wild-type PMID:20869222
- HYR1: null, homozygous diploid, classical genetics PMID:21283544
- IFU5: null, homozygous diploid, classical genetics PMID:31736226
- IME2: null, homozygous diploid, classical genetics PMID:26472756
- IRA2 (Ras GTPase activating protein): null, homozygous diploid, classical genetics PMID:26202015; null, haploid, classical genetics PMID:26202015
- IRE1: null, homozygous diploid, classical genetics, in both Spider medium and RPMI + 10% serum PMID:38949302; null, homozygous diploid, classical genetics PMID:40321158
- KEM1: null, homozygous diploid, classical genetics PMID:16087754
- KIC1: null, homozygous diploid, classical genetics PMID:22589718; null, homozygous diploid, classical genetics, in both Spider medium and RPMI + 10% serum PMID:38949302
- LEM3: null, homozygous diploid, classical genetics, fails to form biofilms on implanted catheters in a rat centr PMID:41914745
- LEU3: null, homozygous diploid, classical genetics, at 5% CO2 but not at 0.03% CO2, biofilm growth assay: 48 h growth and then XTT quantification PMID:34385462
- LSM1: null, homozygous diploid, classical genetics PMID:42075169
- MBP1: null, homozygous diploid, classical genetics, at 5% CO2 but not at 0.03% CO2, biofilm growth assay: 48 h growth and then XTT quantification PMID:34385462
- MDS3: null, homozygous diploid, classical genetics PMID:16087754
- MEC1: null, homozygous diploid, classical genetics, in both Spider medium and RPMI + 10% serum PMID:38949302
- MED20: null, homozygous diploid, classical genetics PMID:22496666
- MED3: null, homozygous diploid, classical genetics PMID:38048294
- MED7: null, homozygous diploid, classical genetics, on a plastic surface, 3-fold decrease PMID:25375174
- MFALPHA: null, homozygous diploid, classical genetics, defect in white MTLa/MTLa cell biofilm formation PMID:21498642
- MFG1: null, homozygous diploid, classical genetics, RPMI medium at 37 deg PMID:22984072
- MIG1: null, homozygous diploid, classical genetics, at 0.03% CO2 but not at 5% CO2, biofilm growth assay: 48 h growth and then XTT quantification PMID:34385462
- MNT1: null, homozygous diploid, classical genetics, mixed species biofilms with Streptococcus gordonii PMID:24736223
- MOB2: null, homozygous diploid, classical genetics PMID:22589718
- MP65: null, homozygous diploid, classical genetics PMID:21575184
- MRV6: null, homozygous diploid, classical genetics PMID:42567512
- MRV8: null, homozygous diploid, classical genetics PMID:32584995
- MSB2: null, homozygous diploid, classical genetics PMID:23139737
- MSS11: null, homozygous diploid, classical genetics PMID:24752399
- MSS2: null, homozygous diploid, classical genetics, in both Spider medium and RPMI + 10% serum PMID:38949302; null, homozygous diploid, classical genetics PMID:33427576
- NDH51: null, homozygous diploid, classical genetics, assayed by safranin staining of exopolysaccharide matrix PMID:19707174
- NDT80: null, homozygous diploid, classical genetics PMID:22265407; null, homozygous diploid, classical genetics, 37 degrees C in Spider medium, severely reduced biofilm formation PMID:23637598
- NOT4: null, homozygous diploid, classical genetics PMID:14702416
- NUP85: null, homozygous diploid, classical genetics PMID:16087754
- OBPA: null, heterozygous diploid, classical genetics PMID:22253594
- OBPALPHA: null, heterozygous diploid, classical genetics PMID:22253594
- OCT1: null, homozygous diploid, classical genetics, in vitro PMID:38921377
- PAP1: null, heterozygous diploid, classical genetics PMID:22253594
- PAPALPHA: null, heterozygous diploid, classical genetics PMID:22253594
- PBS2: null, homozygous diploid, classical genetics, in an in vivo rat vascular catheter model PMID:38949302
- PDB1: overexpression, homozygous diploid, classical genetics PMID:36535619
- PDX1: null, homozygous diploid, classical genetics, assayed by safranin staining of exopolysaccharide matrix PMID:19707174
- PFY1: null, homozygous diploid, classical genetics PMID:39992147
- PGA1: null, homozygous diploid, classical genetics, decreased adhesion to polystyrene microtitre plates PMID:20406396; null, heterozygous diploid, classical genetics, decreased adhesion to polystyrene microtitre plates PMID:20406396
- PGA43: null, homozygous diploid, classical genetics PMID:26472756
- PGA59: reduction of function, homozygous diploid, classical genetics PMID:36697414
- PGI1: repressible, heterozygous diploid, classical genetics, after 24 h of repression by 25 ug/ml doxycycline PMID:41717330
- PHO4: null, homozygous diploid, classical genetics, at both 0.03% and 5% CO2, biofilm growth assay: 48 h growth and then XTT quantification PMID:34385462
- PHR1: null, homozygous diploid, classical genetics PMID:22876186
- PIKA: null, heterozygous diploid, classical genetics PMID:22253594
- PIKALPHA: null, heterozygous diploid, classical genetics PMID:22253594
- PKH3 (protein kinase): null, homozygous diploid, classical genetics PMID:26472756
- PMA1: reduction of function, heterozygous diploid, classical genetics PMID:31143168
- PMT1: null, homozygous diploid, classical genetics, significant reduction PMID:17005840
- PMT2: null, homozygous diploid, classical genetics PMID:17005840
- PMT4: null, homozygous diploid, classical genetics, moderate reduction PMID:17005840
- PMT6: null, homozygous diploid, classical genetics, moderate reduction PMID:17005840
- PPH21: null, homozygous diploid, classical genetics PMID:41011426
- PRA1: null, homozygous diploid, classical genetics PMID:29704397
- QCR7: null, homozygous diploid, classical genetics, liquid Spider medium at 37 deg for 90 min PMID:36923588
- RAS1: null, homozygous diploid, classical genetics, biofilm growth assay: 48 h before XTT quantification PMID:34385462
- RBF1: null, homozygous diploid, classical genetics, at 0.03% CO2 but not at 5% CO2, biofilm growth assay: 48 h growth and then XTT quantification PMID:34385462; overexpression, homozygous diploid, classical genetics PMID:38905306
- RBT1: null, homozygous diploid, classical genetics PMID:19837954
- RHA1: null, homozygous diploid, classical genetics PMID:34849863
- RHR2: null, homozygous diploid, classical genetics, Spider medium, 48 hr, biofilm consists primarily of a basal layer of yeast-form cells with few interspersed hyphae; defect PMID:23572557
- RIX7: null, heterozygous diploid, classical genetics, biofilm formation quantified by the violet crystal and XTT reduction assays PMID:17183478
- RME1: overexpression, homozygous diploid, classical genetics PMID:39078139
- ROB1: null, homozygous diploid, classical genetics, fungal burden on rat jugular vein catheters in vivo PMID:37737633; null, homozygous diploid, classical genetics, 37 degrees C in Spider medium, deficient in 10uM alpha pheromone stimulated biofilms PMID:23637598; null, homozygous diploid, classical genetics, at 0.03% CO2 but not at 5% CO2, biofilm growth assay: 48 h growth and then XTT quantification PMID:34385462; 3 more
- RPS4A: null, homozygous diploid, classical genetics PMID:26952720
- RTS1: null, homozygous diploid, classical genetics PMID:31185286
- SAK1: null, homozygous diploid, classical genetics, in both Spider medium and RPMI + 10% serum PMID:38949302
- SAP5: null, homozygous diploid, classical genetics PMID:27624133
- SAP6: null, homozygous diploid, classical genetics PMID:27624133
- SDD3: null, homozygous diploid, classical genetics PMID:39688394
- SEF1: null, homozygous diploid, classical genetics, at both 0.03% and 5% CO2, biofilm growth assay: 48 h growth and then XTT quantification PMID:34385462
- SFU1: null, homozygous diploid, classical genetics, both reduced single-species biofilms and reduced dual-species with S. mutans PMID:41878260
- SHA3: null, heterozygous diploid, classical genetics, Spider growth medium with mannitol PMID:24603354
- SNF1: null, homozygous diploid, classical genetics, in both Spider medium and RPMI + 10% serum PMID:38949302
- SNF5: null, homozygous diploid, classical genetics, deletion mutant has a severe biofilm defect in vivo (rat central-venous-catheter infection model) PMID:22359502
- SOH1: null, homozygous diploid, classical genetics PMID:22496666
- SPF1: null, homozygous diploid, classical genetics, polystyrene microtiter plates PMID:22745267
- SPT20: null, homozygous diploid, classical genetics PMID:24732310
- SPT7: null, homozygous diploid, classical genetics PMID:35350439
- SRB9: null, homozygous diploid, classical genetics PMID:22496666
- SSU81: null, homozygous diploid, classical genetics PMID:39397919
- STE2: null, homozygous diploid, classical genetics, defect in white MTLa/MTLa cell biofilm formation PMID:21498642; null, homozygous diploid, classical genetics, white cells form a biofilm of reduced thickness in the presence of opaque cells of the opposite mati PMID:18162580
- STE4: null, homozygous diploid, classical genetics, white cells form a biofilm of reduced thickness in the presence of opaque cells of the opposite mati PMID:18162580
- STP2: null, homozygous diploid, classical genetics, thinner biofilms under flow conditions PMID:32425915
- SUN41: null, homozygous diploid, classical genetics, mildly defective in biofilm formation in vivo PMID:21820070; null, homozygous diploid, classical genetics PMID:17905924
- SUV3: null, homozygous diploid, classical genetics PMID:16087754
- SWE1: null, homozygous diploid, classical genetics, in both Spider medium and RPMI + 10% serum PMID:38949302
- SWI4: null, homozygous diploid, classical genetics, at both 0.03% and 5% CO2, biofilm growth assay: 48 h growth and then XTT quantification PMID:34385462
- TCA17: null, homozygous diploid, classical genetics, minimum biofilms that are sparse and poorly adherent PMID:37222596
- TEC1: null, homozygous diploid, classical genetics, 37 degrees C in Spider medium PMID:23637598; null, homozygous diploid, classical genetics, 37 degrees C in Spider medium, deficient in 10uM alpha pheromone stimulated biofilms PMID:23637598; null, homozygous diploid, classical genetics PMID:22265407; 1 more
- TPK1: null, homozygous diploid, classical genetics, biofilm growth assay: 48 h before XTT quantification PMID:34385462
- TPK2: null, homozygous diploid, classical genetics PMID:21456055; null, homozygous diploid, classical genetics, biofilm growth assay: 48 h before XTT quantification PMID:34385462; null, homozygous diploid, classical genetics PMID:21234881
- TRA1 (histone acetyltransferase): reduction of function, homozygous diploid, classical genetics PMID:34849885
- TRY6: null, homozygous diploid, classical genetics, at 5% CO2 but not at 0.03% CO2, biofilm growth assay: 48 h growth and then XTT quantification PMID:34385462
- TUP1: null, homozygous diploid, classical genetics, at both 0.03% and 5% CO2, biofilm growth assay: 48 h growth and then XTT quantification PMID:34385462
- TYE7: null, homozygous diploid, classical genetics, decreased biofilm adherence, easy to detach from the plastic surface PMID:21414038
- UGP1: repressible, heterozygous diploid, classical genetics, after 24 h of repression by 25 ug/ml doxycycline PMID:41717330
- UME6: reduction of function, homozygous diploid, classical genetics PMID:40841770
- VMA11 (H(+)-transporting V0 sector ATPase subunit c'): null, homozygous diploid, classical genetics, both as a single species and in combination with S. mutans PMID:40057552
- VMA4: null, homozygous diploid, classical genetics, both as a single species and in combination with S. mutans PMID:40057552
- VPS15: null, homozygous diploid, classical genetics PMID:26472756
- WOR1: null, homozygous diploid, classical genetics, decreased biofilm mass PMID:21498642
- WOR2: null, homozygous diploid, classical genetics PMID:42141906
- WOR3: null, homozygous diploid, classical genetics PMID:36696432
- XOG1: null, homozygous diploid, classical genetics PMID:22876186
- YAK1: null, homozygous diploid, classical genetics PMID:18321992
- YPK1: null, homozygous diploid, classical genetics, in both Spider medium and RPMI + 10% serum PMID:38949302
- YVC1: null, homozygous diploid, classical genetics PMID:24368068
- ZCF15: overexpression, homozygous diploid, classical genetics, on both YPD and Spider medium in vitro, as well as in vivo i PMID:38905306
- ZCF26: overexpression, homozygous diploid, classical genetics, on both YPD and Spider medium in vitro, as well as in vivo i PMID:38905306
- ZCF27: null, homozygous diploid, classical genetics, at 0.03% CO2 but not at 5% CO2, biofilm growth assay: 48 h growth and then XTT quantification PMID:34385462
- ZCF8: overexpression, homozygous diploid, classical genetics PMID:38905306
- ZFU2: overexpression, homozygous diploid, classical genetics PMID:38905306
- ZMS1: null, homozygous diploid, classical genetics, at 0.03% CO2 but not at 5% CO2, biofilm growth assay: 48 h growth and then XTT quantification PMID:34385462
- ZRT101: null, homozygous diploid, classical genetics PMID:29704397

Further genes annotated to more specific terms (1):
- ARO1 (Aro1p)

Phenotype: biofilm formation: decreased
The ability to form a layer on solid surfaces with or without other microorganisms.
Child terms with annotated genes: biofilm formation: decreased (carvacrol) (1)
